Gene set: PMC3781103-pone.0074993.s007.xlsx-TNBC Vs HER-2 Ve Down-Unnamed 4
Species: Homo sapiens
Database: Enrichr library Rummagene signatures
Study: PMC3781103
Set type: gene sets mined from supplementary tables of open-access papers
Resource: https://rummagene.com/

Labelled down (551):
LRIG1 ALCAM PPDPF EPN3 ST6GALNAC2 TP53I11 TBC1D9 PSG4 BLVRB TFAP2B GGT6 H2BC5 NPDC1 CRAT USP53 MYCN CPA3 PLEKHF2 RETSAT RSPH1 HOXC9 FANK1 MSL1 SHTN1 LFNG
ZDHHC11B ETNK2 RAB26 PAX9 PPP1R3C MED24 EMP2 APOD TMEM63C VIPR1 ZNF652 TBC1D24 GPD1L TRIM3 PDZD2 IGFBP2 MLPH MARVELD2 PDP1 AR PIP5K1B BIK S100A9 ARHGAP32 TP53INP1
TOX3 SPOPL UGT2B28 PHF12 TRIB3 TSPAN15 TRIM68 ECM1 COMP CLEC3A SYNC TSPAN13 ECI2 ATG16L1 EEF1A2 RAB3D SORL1 TMEM205 SEPHS2 SFRP2 ATOSA S100A7A BBOF1 PDLIM1 ATP13A5
IKZF3 ADGRV1 GNMT SEMA4B STRN3 CCDC125 NHERF1 KLHDC9 PXN CREB3L1 BLVRA RNF141 CRIP2 COL4A5 DHCR24 DHRS13 HOXC10 ANKRD50 NUFIP2 GSR DIO1 SPINT2 TC2N SPTSSA GASK1B
SYBU PSG7 WFS1 CALML5 PSG1 P2RY2 HMGCS2 LMTK3 EPS8L1 PHLDB2 STARD10 ABCC12 NAT2 REEP6 RAB27B HGD S100A7 H3C2 ADSS1 GPCPD1 CPT1A DACH1 TENT5C ABHD11 TMEM132A
CYSLTR1 MAML3 MTA1 ZBTB7C PRSS8 KYNU S1PR3 CFB ROGDI CANT1 SYT17 UNC5A LRRC31 SLC16A14 TFAP2A NR2F1 EAF2 PRKAA2 ENPP1 MAGED2 PER2 DNALI1 LURAP1L GPR160 LRG1
DEPTOR LYPD6B CDH1 THRSP SLC35A1 ALDH3B2 IRX5 ALDH4A1 PGM2L1 EPB41L4A CXCL17 CASD1 MREG GSTM3 SLC22A23 SPAG5 ZBTB42 CILP CES1 LIMCH1 TANC2 PSG6 CATSPERB INPP4B TBC1D8
COMT YIPF1 ZNF880 PPP2R2C RBM47 FAM110C CEACAM1 MYO6 UGT2B7 TEX9 GRAMD2A TP53INP2 ELL2 NEDD4 REEP1 CCNG2 AGR3 SH3BP4 IFT27 UGT2B10 SIX2 SUPT6H NTN4 CEACAM6 ITGB6
SELENBP1 CXXC5 PRODH TBC1D30 INHBB MARVELD3 RASSF6 MUC1 CHST1 ERBB3 VEZT BLTP2 SHROOM2 AKT1 DUSP5 S100A14 SEMA3C MSX2 HOXB3 CEACAM5 EGF TJP3 KIAA0040 FAIM2 ACSS3
PSG9 SLC12A2 TMEM86A POSTN KRT7 MED1 KCNK1 ORMDL3 PLEKHH1 TPD52 MMP1 SLC44A4 SEC16A CAPN8 TOM1L1 AKR1B10 SERINC2 SMIM14 KRT8 SIDT1 MYB SLC67A1 FTH1 ATP2B1 RALGPS2
H3C14 NPNT PIK3R3 TMEM87B TRIL ITPR1 CAMK2N1 SLC16A6 DUSP10 DCXR KIF16B SYNGR2 DNAJA4 NME5 PEX11A GNPNAT1 ACOX2 PGAP3 MPHOSPH6 GALE ALOX15B SIX1 CIB1 CA12 WWC2
FHOD1 NRK DNAJC12 CYB561 TFF3 AGR2 COL10A1 SYT13 MUC19 GSKIP SOWAHA TMEM268 TOB1 DKK1 SLC2A10 PRICKLE2 SPDEF RND1 CUEDC1 ARFIP2 GDPD1 IRX2 KMO GPD2 TRPM4
MGAT4A CLIC3 QPRT EPB41L5 SDR16C5 TSC22D3 SCNN1A CREB3L4 NOL3 SPRED2 ARRDC1 ERBB2 SAMD11 PRR15L ABCA12 TRIM36 DUSP6 CRACDL OAZ3 CCNO CYB5A PRR15 UGT2B4 AZGP1 LGALS8
GALNT6 LRBA TPRG1 ERGIC1 PKIB SCARB2 FEM1C SOX11 P4HTM ABHD15 FBXL20 NFIA ESRP2 UGT2B15 GPRC5A SCGB2A1 FAM174A BLNK EHMT1 CPE STEAP4 CERS6 SYTL2 NXPH1 ZDHHC11
SLC38A1 TGFB3 LLGL2 SAR1B ACOT4 SLC1A1 RAB11A PATZ1 SPTLC2 ZMAT1 NLK PVALB SLC40A1 GNA14 GPR39 DOP1B TSPAN1 CBR4 GCH1 YPEL2 NANOS1 GPRC5C TFF1 RET CRACR2B
DEGS1 RAP1GAP RSKR FUT8 H3C13 PROM2 IQGAP2 FAH FLRT3 CLDN8 ICA1 CPD SREBF1 CLCA2 KITLG ZG16B GATA3 EPPK1 SLC44A5 DGKD PSG8 HS6ST2 ANXA9 BCAS1 MTARC2
SYNJ2BP TTC8 FZD4 UBR1 GALNT10 F2RL2 MMP11 FASN GDF15 LBP TNFSF10 FAM110A IQCE PLEKHA6 SYTL5 ZMYND8 FAM174B SYNE4 LRATD2 ABCC3 TDO2 DUSP4 MIEN1 PPP1R3D DEGS2
MYO5C TRIQK CEACAM7 FYCO1 RAB24 S100A7P3 MMEL1 AREG TM7SF2 CDS1 NIPAL2 KRT18 NVL RALGAPA2 NQO1 CNTNAP2 SP110 MEGF9 RNF43 SLC39A11 AKR1B15 TTC9 KCNS3 MIA3 MIDN
KCNMA1 DHRS2 NOSTRIN DALRD3 LEO1 IDH1 PXMP4 ELAPOR1 DNAJC1 ARFGEF3 IER3 PITPNC1 S100A8 CORO2A VAV3 LASP1 SDF2 CDK12 LIMA1 CSTA CISD3 NME3 FOXA1 CLGN PCGF2
PSG3 ATP2A3 ETFA EFHD1 CES1P1 NAT1 MSMB ATP2C2 ASPH ZNF467 TRPT1 NBEA MCCC2 HOXB6 FBP1 DLG3 H1-2 H3C15 GALNT7 SHISA2 NANS SCGB2A2 DYNLRB2 HOXB2 CYP4X1
TMC5 SDC1 LMAN2 ATP7B TNIK UGT2B17 UCP2 KRT19 FAM241A CADPS2 CFAP263 HID1 ACAD8 TNFAIP1 ESRRG SPAG1 RHOB GSE1 CRIP1 LYPD3 IL13RA1 MB PAPSS2 CLN3 PLK2
UGDH LNX1 WIPF2 CAPN13 MFSD2A SPATA20 ACSF2 RAB17 XBP1 SCD PRLR REEP5 PIP FSIP1 SQOR GALNT3 TMEM62 CCDC160 UGT2B11 SHROOM3 HPX ERBB4 PPP1R1B PAFAH1B3 TMEM45B
SLC16A2
